Gas6 - Axl signaling axis
Rattus norvegicus, Rat Genome Database Pathway Ontology annotations

Gas6, a vitamin K-dependent growth factor signals through the Axl subfamily of tyrosine kinase receptors. The Gas6-Axl axis appears to be involved in growth and survival of various cell types as well as in tissue remodeling and regeneration. Deregulation of the axis is involved in a number of conditions, particularly renal.

Identifier: PW:0000495
Parent terms: is a growth factor signaling pathway
Evidence codes: TAS traceable author statement

Genes annotated directly (2):
- Gas6 (growth arrest specific 6): TAS PMID:16285961
- Axl (Axl receptor tyrosine kinase): TAS PMID:16285961
